acetylgalactosaminyl-O-glycosyl-glycoprotein beta-1,6-N-acetylglucosaminyltransferase activity
Gallus gallus, Gene Ontology annotations

Catalysis of the reaction: N-acetyl-beta-D-glucosaminyl-1,3-N-acetyl-D-galactosaminyl-R + UDP-N-acetyl-D-glucosamine = N-acetyl-beta-D-glucosaminyl-1,6-(N-acetyl-beta-D-glucosaminyl-1,3)-N-acetyl-D-galactosaminyl-R + UDP.

Identifier: GO:0047225
Parent terms: is a acetylglucosaminyltransferase activity; is a catalytic activity, acting on a glycoprotein
Aspect: molecular function
Evidence codes: IEA electronic annotation

Genes annotated directly (1):
- A0A8V1A1P7: enables, IEA
